Gene list: Organophosphate Biosynthetic Process (GO:0090407)
Species: Homo sapiens
Database: Enrichr library GO Biological Process 2026
Set type: genes annotated to a Gene Ontology biological process
Resource: http://www.geneontology.org/

Genes (35):
- ITPKC (inositol-trisphosphate 3-kinase C)
- PPIP5K1 (diphosphoinositol pentakisphosphate kinase 1)
- FITM2 (fat storage inducing transmembrane protein 2)
- GK (glycerol kinase)
- PLD6 (phospholipase D family member 6)
- FLVCR1 (FLVCR choline and heme transporter 1)
- PCYT2 (phosphate cytidylyltransferase 2, ethanolamine)
- ITPKA (inositol-trisphosphate 3-kinase A)
- MOCS2 (molybdenum cofactor synthesis 2)
- IPPK (inositol-pentakisphosphate 2-kinase)
- TKT (transketolase)
- TPI1 (triosephosphate isomerase 1)
- PNPO (pyridoxamine 5'-phosphate oxidase)
- GK2 (glycerol kinase 2)
- IP6K2 (inositol hexakisphosphate kinase 2)
- DCK (deoxycytidine kinase)
- MBOAT1 (membrane bound glycerophospholipid O-acyltransferase 1)
- ITPKB (inositol-trisphosphate 3-kinase B)
- PPIP5K2 (diphosphoinositol pentakisphosphate kinase 2)
- AGPAT3 (1-acylglycerol-3-phosphate O-acyltransferase 3)
- FADS1 (fatty acid desaturase 1)
- MOCOS (molybdenum cofactor sulfurase)
- TPK1 (thiamin pyrophosphokinase 1)
- PIP5K1A (phosphatidylinositol-4-phosphate 5-kinase type 1 alpha)
- GK5 (glycerol kinase 5)
- CPS1 (carbamoyl-phosphate synthase 1)
- GK3 (glycerol kinase 3)
- AGPAT5 (1-acylglycerol-3-phosphate O-acyltransferase 5)
- AGPAT4 (1-acylglycerol-3-phosphate O-acyltransferase 4)
- IPMK (inositol polyphosphate multikinase)
- IP6K3 (inositol hexakisphosphate kinase 3)
- IP6K1 (inositol hexakisphosphate kinase 1)
- LPCAT1 (lysophosphatidylcholine acyltransferase 1)
- G6PD (glucose-6-phosphate dehydrogenase)
- FITM1 (fat storage inducing transmembrane protein 1)
